# BIOCARTA_HSP27_PATHWAY

Organism: Rattus norvegicus
Source: MSigDB C2, Enrichment Map gene sets
Note: members projected from human orthologs

Genes (14):
- Acta1 (actin, alpha 1, skeletal muscle)
- Apaf1 (apoptotic peptidase activating factor 1)
- Bcl2 (BCL2, apoptosis regulator)
- Casp3 (caspase 3)
- Casp9 (caspase 9)
- Daxx (death-domain associated protein)
- Fas (Fas cell surface death receptor)
- Faslg (Fas ligand)
- Hspb1 (heat shock protein family B (small) member 1)
- Hspb2 (heat shock protein family B (small) member 2)
- Il1a (interleukin 1 alpha)
- Mapkapk2 (MAPK activated protein kinase 2)
- Mapkapk3 (MAPK activated protein kinase 3)
- Tnf (tumor necrosis factor)
